Organism: Homo sapiens
Source: Harmonizome dataset GeneRIF Biological Term Annotations
Set type: biological term
Association: gene-biological term associations from literature-supported statements describing functions of genes
Measurement: association by literature curation

Genes (10):
- ESR1 (estrogen receptor 1)
- VWF (von Willebrand factor)
- TP63 (tumor protein p63)
- ERBB2 (erb-b2 receptor tyrosine kinase 2)
- DRD4 (dopamine receptor D4)
- SLC6A4 (solute carrier family 6 member 4)
- PGR (progesterone receptor)
- SP1 (Sp1 transcription factor)
- SELE (selectin E)
- ACE (angiotensin I converting enzyme)

Set: ses
